posterior midgut primordium (part 1 of 4)
Drosophila melanogaster, Alliance of Genome Resources curated wild-type expression

The primordium that will develop into the posterior midgut of both larva and adult. This forms from the endodermal component of the amnioproctodeal invagination when it undergoes an epithelial-to-mesenchymal transition during stage 10 and so becomes distinct from the hindgut primordium with which it was previously contiguous. This primordium forms two lobes that extend laterally on either side of the yolk. During early stage 11, the interstitial cell precursors delaminate from the tip of the primordium. During stage 11/12 the precursors of the adult posterior midgut become distinct and the remaining primordium undergoes a mesenchymal to epithelial transition after which (during stage 12) fusion of anterior and posterior midgut primordia begins, forming the fused midgut primordium.

Identifier: FBbt:10005329
Parent terms: is a embryonic/larval midgut primordium; is a posterior endoderm derivative; part of late extended germ band embryo

Genes expressed here (1242):
- a: (embryonic stage 6, RNA in situ) PMID:10790336; (embryonic stage 10, RNA in situ) PMID:10790336; 30 more
- Aatf: (embryonic stage 11, RNA in situ); (embryonic stage 12, RNA in situ)
- Ada3: (embryonic stage 11, RNA in situ); (embryonic stage 12, RNA in situ)
- Adf1: (embryonic stage 12, RNA in situ); (embryonic stage 11, RNA in situ)
- AdipoR: (embryonic stage 11, RNA in situ); (embryonic stage 12, RNA in situ)
- Adk2: (embryonic stage 12, RNA in situ); (embryonic stage 11, RNA in situ)
- Afg3l2: (embryonic stage 11, RNA in situ); (embryonic stage 12, RNA in situ)
- Agpat3: (embryonic stage 11, RNA in situ); (embryonic stage 12, RNA in situ)
- Agpat4: (embryonic stage 11, RNA in situ); (embryonic stage 12, RNA in situ)
- Ahcy: (embryonic stage 11, RNA in situ); (embryonic stage 12, RNA in situ)
- AIMP1: (embryonic stage 11, RNA in situ); (embryonic stage 12, RNA in situ)
- AIMP2: (embryonic stage 11, RNA in situ); (embryonic stage 12, RNA in situ)
- Ak2: (embryonic stage 11, RNA in situ); (embryonic stage 12, RNA in situ)
- Akt: (embryonic stage 12, RNA in situ); (embryonic stage 11, RNA in situ)
- AlaRS: (embryonic stage 11, RNA in situ); (embryonic stage 12, RNA in situ)
- Alg2: (embryonic stage 11, RNA in situ); (embryonic stage 12, RNA in situ)
- Alh: (embryonic stage 12, RNA in situ); (embryonic stage 11, RNA in situ)
- alpha-PheRS: (embryonic stage 12, RNA in situ); (embryonic stage 11, RNA in situ)
- alpha4GT1: (embryonic stage 11, RNA in situ) PMID:19252929
- alphaCOP: (embryonic stage 12, RNA in situ); (embryonic stage 11, RNA in situ)
- alphaTub67C: (embryonic stage 11, RNA in situ); (embryonic stage 12, RNA in situ)
- Ama: (embryonic stage 11, RNA in situ); (embryonic stage 12, RNA in situ)
- Ance: (embryonic stage 12, RNA in situ); (embryonic stage 11, RNA in situ); 1 more
- anox (anorexia): (embryonic stage 12, RNA in situ); (embryonic stage 11, RNA in situ)
- AP-1sigma: (embryonic stage 12, RNA in situ); (embryonic stage 11, RNA in situ)
- AP-2alpha: (embryonic stage 9, immunohistochemistry) PMID:9285813; (embryonic stage 12, immunohistochemistry) PMID:9285813; 4 more
- ApepP: (embryonic stage 11, RNA in situ); (embryonic stage 12, RNA in situ)
- Aplip1: (embryonic stage 12, RNA in situ); (embryonic stage 11, RNA in situ)
- Aps: (embryonic stage 12, RNA in situ); (embryonic stage 11, RNA in situ)
- Arc42: (embryonic stage 11, RNA in situ); (embryonic stage 12, RNA in situ)
- Arf6: (embryonic stage 12, RNA in situ); (embryonic stage 11, RNA in situ)
- Argl: (embryonic stage 11, RNA in situ); (embryonic stage 12, RNA in situ)
- ArgRS: (embryonic stage 12, RNA in situ); (embryonic stage 11, RNA in situ)
- Arp1: (embryonic stage 12, RNA in situ); (embryonic stage 11, RNA in situ)
- Arp5: (embryonic stage 11, RNA in situ); (embryonic stage 12, RNA in situ)
- Arpc1: (embryonic stage 11, RNA in situ); (embryonic stage 12, RNA in situ)
- Art3: (embryonic stage 12, RNA in situ); (embryonic stage 11, RNA in situ)
- Art4: (embryonic stage 12, RNA in situ); (embryonic stage 11, RNA in situ)
- ase: (embryonic stage 13, in situ reporter) PMID:8565819; (embryonic stage 17, in situ reporter) PMID:8565819; 7 more
- asf1: (embryonic stage 12, RNA in situ); (embryonic stage 11, RNA in situ)
- AsnRS-m: (embryonic stage 11, RNA in situ); (embryonic stage 12, RNA in situ)
- ast: (embryonic stage 11, RNA in situ); (embryonic stage 12, RNA in situ)
- Atac2: (embryonic stage 11, RNA in situ); (embryonic stage 12, RNA in situ)
- Atg1: (embryonic stage 11, RNA in situ); (embryonic stage 12, RNA in situ)
- Atg3: (embryonic stage 11, RNA in situ); (embryonic stage 12, RNA in situ)
- Atg7: (embryonic stage 11, RNA in situ); (embryonic stage 12, RNA in situ)
- ath: (embryonic stage 12, RNA in situ); (embryonic stage 11, RNA in situ)
- atl: (embryonic stage 12, RNA in situ); (embryonic stage 11, RNA in situ)
- atos: (embryonic stage 11, RNA in situ); (embryonic stage 12, RNA in situ)
- ATP6AP2: (embryonic stage 11, RNA in situ); (embryonic stage 12, RNA in situ)
- ATPsynC: (embryonic stage 11, RNA in situ); (embryonic stage 12, RNA in situ)
- ATPsynD: (embryonic stage 11, RNA in situ); (embryonic stage 12, RNA in situ)
- ATPsyndelta: (embryonic stage 11, RNA in situ); (embryonic stage 12, RNA in situ)
- ATPsynF: (embryonic stage 12, RNA in situ); (embryonic stage 11, RNA in situ)
- ATPsynG (ATP synthase, subunit G): (embryonic stage 11, RNA in situ); (embryonic stage 12, RNA in situ)
- ATPsyngamma: (embryonic stage 11, RNA in situ); (embryonic stage 12, RNA in situ)
- ATPsynO: (embryonic stage 11, RNA in situ); (embryonic stage 12, RNA in situ)
- Atu: (embryonic stage 12, RNA in situ); (embryonic stage 11, RNA in situ)
- aus: (embryonic stage 11, RNA in situ); (embryonic stage 12, RNA in situ)
- aux (auxilin): (embryonic stage 12, RNA in situ); (embryonic stage 11, RNA in situ)
- awd: (embryonic stage 12, RNA in situ); (embryonic stage 11, RNA in situ)
- Bap111 (Brahma associated protein 111kD): (embryonic stage 12, RNA in situ); (embryonic stage 11, RNA in situ)
- Bap55: (embryonic stage 11, RNA in situ); (embryonic stage 12, RNA in situ)
- Bap60: (embryonic stage 11, RNA in situ); (embryonic stage 12, RNA in situ)
- bbg: (embryonic stage 10, RNA in situ) PMID:16423565; (early extended germ band stage, RNA in situ) PMID:16423565; 16 more
- Bcs1: (embryonic stage 12, RNA in situ); (embryonic stage 11, RNA in situ)
- Bdp1: (embryonic stage 12, RNA in situ); (embryonic stage 11, RNA in situ)
- beat-IIIc: (embryonic stage 12, RNA in situ); (embryonic stage 11, RNA in situ)
- ben: (embryonic stage 12, RNA in situ); (embryonic stage 11, RNA in situ)
- beta-Man: (embryonic stage 11, RNA in situ); (embryonic stage 12, RNA in situ)
- betaTub85D: (embryonic stage 12, RNA in situ); (embryonic stage 11, RNA in situ)
- BI-1: (embryonic stage 11, RNA in situ); (embryonic stage 12, RNA in situ)
- BicD: (embryonic stage 12, RNA in situ); (embryonic stage 11, RNA in situ)
- Bin1 (Bicoid interacting protein 1): (embryonic stage 12, RNA in situ); (embryonic stage 11, RNA in situ)
- bin3: (embryonic stage 12, RNA in situ); (embryonic stage 11, RNA in situ)
- blp: (embryonic stage 12, RNA in situ); (embryonic stage 11, RNA in situ)
- boi: (embryonic stage 12, RNA in situ); (embryonic stage 11, RNA in situ)
- bonsai: (extended germ band stage, RNA in situ) PMID:14651932; (embryonic stage 11, RNA in situ); 1 more
- bou: (embryonic stage 12, RNA in situ); (embryonic stage 11, RNA in situ)
- bowl: (embryonic stage 12, RNA in situ); (embryonic stage 11, RNA in situ)
- Brd7-9: (embryonic stage 12, RNA in situ); (embryonic stage 11, RNA in situ)
- Brf (Brf RNA polymerase III subunit): (embryonic stage 11, RNA in situ); (embryonic stage 12, RNA in situ)
- brk: (embryonic stage 12, RNA in situ); (embryonic stage 11, RNA in situ)
- Bsg: (embryonic stage 12, RNA in situ); (embryonic stage 11, RNA in situ)
- bsk: (embryonic stage 12, RNA in situ); (embryonic stage 11, RNA in situ)
- BtbVII: (embryonic stage 12, RNA in situ); (embryonic stage 11, RNA in situ)
- Btk: (embryonic stage 9, RNA in situ) PMID:2129225; (embryonic stage 12, RNA in situ) PMID:2129225; 4 more
- btl (breathless): (embryonic stage 7, RNA in situ) PMID:8330538; (embryonic stage 8, RNA in situ) PMID:8330538; 1 more
- Bub3: (embryonic stage 11, RNA in situ); (embryonic stage 12, RNA in situ)
- bwa: (embryonic stage 12, RNA in situ); (embryonic stage 11, RNA in situ)
- Bx: (embryonic stage 12, RNA in situ); (embryonic stage 11, RNA in situ)
- bys: (embryonic stage 12, RNA in situ); (embryonic stage 11, RNA in situ)
- c12.1: (embryonic stage 12, RNA in situ); (embryonic stage 11, RNA in situ)
- cad: (embryonic stage 11, RNA in situ); (embryonic stage 17, RNA in situ) PMID:16453641; 11 more
- Cad74A: (embryonic stage 11, RNA in situ); (embryonic stage 12, RNA in situ)
- Caf1-55 (Chromatin assembly factor 1, p55 subunit): (embryonic stage 12, RNA in situ); (embryonic stage 11, RNA in situ)
- CaMKII: (embryonic stage 11, RNA in situ) PMID:8380587; (embryonic stage 11, RNA in situ) PMID:10403830; 9 more
- CanB2: (embryonic stage 12, RNA in situ); (embryonic stage 11, RNA in situ)
- car: (embryonic stage 11, RNA in situ); (embryonic stage 12, RNA in situ)
- CASK: (embryonic stage 9, RNA in situ) PMID:8617233; (embryonic stage 11, immunohistochemistry) PMID:11409895; 12 more
- Cat: (embryonic stage 11, RNA in situ); (embryonic stage 12, RNA in situ)
- Catsup: (embryonic stage 11, RNA in situ); (embryonic stage 12, RNA in situ)
- cbt: (embryonic stage 11, RNA in situ); (embryonic stage 12, RNA in situ)
- Ccdc58: (embryonic stage 12, RNA in situ); (embryonic stage 11, RNA in situ)
- Cchl: (embryonic stage 12, RNA in situ); (embryonic stage 11, RNA in situ)
- CCT1: (embryonic stage 11, RNA in situ); (embryonic stage 12, RNA in situ)
- CCT2 (Chaperonin containing TCP1 subunit 2): (embryonic stage 12, RNA in situ); (embryonic stage 11, RNA in situ)
- CCT3: (embryonic stage 11, RNA in situ); (embryonic stage 12, RNA in situ)
- CCT4: (embryonic stage 11, RNA in situ); (embryonic stage 12, RNA in situ)
- CCT5: (embryonic stage 12, RNA in situ); (embryonic stage 11, RNA in situ)
- CCT6: (embryonic stage 12, RNA in situ); (embryonic stage 11, RNA in situ)
- CCT8: (embryonic stage 11, RNA in situ); (embryonic stage 12, RNA in situ)
- CD98hc: (embryonic stage 11, RNA in situ); (embryonic stage 12, RNA in situ)
- CDase (Ceramidase): (embryonic stage 16, RNA in situ) PMID:15304339
- Cdc42: (embryonic stage 12, RNA in situ); (embryonic stage 11, RNA in situ)
- Cdc6: (embryonic stage 11, RNA in situ); (embryonic stage 12, RNA in situ)
- Cdep: (embryonic stage 12, RNA in situ); (embryonic stage 11, RNA in situ)
- Cdk1: (embryonic stage 12, RNA in situ); (embryonic stage 11, RNA in situ)
- CenG1A: (embryonic stage 12, RNA in situ); (embryonic stage 11, RNA in situ)
- CG10053: (embryonic stage 12, RNA in situ); (embryonic stage 11, RNA in situ)
- CG10214: (embryonic stage 12, RNA in situ); (embryonic stage 11, RNA in situ)
- CG10286: (embryonic stage 12, RNA in situ); (embryonic stage 11, RNA in situ)
- CG10300: (embryonic stage 12, RNA in situ); (embryonic stage 11, RNA in situ)
- CG10341 (uncharacterized protein): (embryonic stage 11, RNA in situ); (embryonic stage 12, RNA in situ)
- CG10462: (embryonic stage 11, RNA in situ); (embryonic stage 12, RNA in situ)
- CG10467: (embryonic stage 11, RNA in situ); (embryonic stage 12, RNA in situ)
- CG10565: (embryonic stage 12, RNA in situ); (embryonic stage 11, RNA in situ)
- CG10631 (uncharacterized protein): (embryonic stage 12, RNA in situ); (embryonic stage 11, RNA in situ)
- CG10638: (embryonic stage 12, RNA in situ); (embryonic stage 11, RNA in situ)
- CG10660: (embryonic stage 11, RNA in situ); (embryonic stage 12, RNA in situ)
- CG1074: (embryonic stage 11, RNA in situ); (embryonic stage 12, RNA in situ)
- CG10747: (embryonic stage 12, RNA in situ); (embryonic stage 11, RNA in situ)
- CG10903: (embryonic stage 11, RNA in situ); (embryonic stage 12, RNA in situ)
- CG10939: (embryonic stage 12, RNA in situ); (embryonic stage 11, RNA in situ)
- CG10979: (embryonic stage 12, RNA in situ); (embryonic stage 11, RNA in situ)
- CG10984: (embryonic stage 12, RNA in situ); (embryonic stage 11, RNA in situ)
- CG11007: (embryonic stage 12, RNA in situ); (embryonic stage 11, RNA in situ)
- CG11076 (uncharacterized protein): (embryonic stage 11, RNA in situ); (embryonic stage 12, RNA in situ)
- CG11089: (embryonic stage 12, RNA in situ); (embryonic stage 11, RNA in situ)
- CG11123: (embryonic stage 12, RNA in situ); (embryonic stage 11, RNA in situ)
- CG11134: (embryonic stage 12, RNA in situ); (embryonic stage 11, RNA in situ)
- CG11247: (embryonic stage 11, RNA in situ); (embryonic stage 12, RNA in situ)
- CG11267: (embryonic stage 11, RNA in situ); (embryonic stage 12, RNA in situ)
- CG11378 (uncharacterized protein): (embryonic stage 11, RNA in situ); (embryonic stage 12, RNA in situ)
- CG11417: (embryonic stage 11, RNA in situ); (embryonic stage 12, RNA in situ)
- CG11444: (embryonic stage 12, RNA in situ); (embryonic stage 11, RNA in situ)
- CG1146: (embryonic stage 11, RNA in situ); (embryonic stage 12, RNA in situ)
- CG11555: (embryonic stage 12, RNA in situ); (embryonic stage 11, RNA in situ)
- CG11562: (embryonic stage 12, RNA in situ); (embryonic stage 11, RNA in situ)
- CG11583 (uncharacterized protein): (embryonic stage 12, RNA in situ); (embryonic stage 11, RNA in situ)
- CG11771: (embryonic stage 11, RNA in situ); (embryonic stage 12, RNA in situ)
- CG11811: (embryonic stage 12, RNA in situ); (embryonic stage 11, RNA in situ)
- CG11837: (embryonic stage 12, RNA in situ); (embryonic stage 11, RNA in situ)
- CG11857: (embryonic stage 12, RNA in situ); (embryonic stage 11, RNA in situ)
- CG11980: (embryonic stage 12, RNA in situ); (embryonic stage 11, RNA in situ)
- CG12091: (embryonic stage 12, RNA in situ); (embryonic stage 11, RNA in situ)
- CG12104: (embryonic stage 11, RNA in situ); (embryonic stage 12, RNA in situ)
- CG12107: (embryonic stage 11, RNA in situ); (embryonic stage 12, RNA in situ)
- CG12128: (embryonic stage 11, RNA in situ); (embryonic stage 12, RNA in situ)
- CG12288: (embryonic stage 12, RNA in situ); (embryonic stage 11, RNA in situ)
- CG12301: (embryonic stage 12, RNA in situ); (embryonic stage 11, RNA in situ)
- CG1233: (embryonic stage 12, RNA in situ); (embryonic stage 11, RNA in situ)
- CG12391: (embryonic stage 11, RNA in situ); (embryonic stage 12, RNA in situ)
- CG12576: (embryonic stage 11, RNA in situ); (embryonic stage 12, RNA in situ)
- CG12592: (embryonic stage 12, RNA in situ); (embryonic stage 11, RNA in situ)
- CG12608: (embryonic stage 12, RNA in situ); (embryonic stage 11, RNA in situ)
- CG1273: (embryonic stage 12, RNA in situ); (embryonic stage 11, RNA in situ)
- CG12730: (embryonic stage 11, RNA in situ); (embryonic stage 12, RNA in situ)
- CG12909: (embryonic stage 12, RNA in situ); (embryonic stage 11, RNA in situ)
- CG12926: (embryonic stage 11, RNA in situ); (embryonic stage 12, RNA in situ)
- CG13005: (embryonic stage 12, RNA in situ); (embryonic stage 11, RNA in situ)
- CG13049: (embryonic stage 11, RNA in situ); (embryonic stage 12, RNA in situ)
- CG13082: (embryonic stage 11, RNA in situ); (embryonic stage 12, RNA in situ)
- CG13126: (embryonic stage 12, RNA in situ); (embryonic stage 11, RNA in situ)
- CG13185: (embryonic stage 11, RNA in situ); (embryonic stage 12, RNA in situ)
- CG13220: (embryonic stage 11, RNA in situ); (embryonic stage 12, RNA in situ)
- CG13284: (embryonic stage 11, RNA in situ); (embryonic stage 12, RNA in situ)
- CG13295: (embryonic stage 11, RNA in situ); (embryonic stage 12, RNA in situ)
- CG13300: (embryonic stage 11, RNA in situ); (embryonic stage 12, RNA in situ)
- CG13321: (embryonic stage 11, RNA in situ); (embryonic stage 12, RNA in situ)
- CG1344: (embryonic stage 12, RNA in situ); (embryonic stage 11, RNA in situ)
- CG1354: (embryonic stage 11, RNA in situ); (embryonic stage 12, RNA in situ)
- CG13551: (embryonic stage 12, RNA in situ); (embryonic stage 11, RNA in situ)
- CG13667: (embryonic stage 11, RNA in situ); (embryonic stage 12, RNA in situ)
- CG1371: (embryonic stage 11, RNA in situ); (embryonic stage 12, RNA in situ)
- CG13850 (uncharacterized protein): (embryonic stage 12, RNA in situ); (embryonic stage 11, RNA in situ)
- CG1416: (embryonic stage 12, RNA in situ); (embryonic stage 11, RNA in situ)
- CG14270: (embryonic stage 12, RNA in situ); (embryonic stage 11, RNA in situ)
- CG14543: (embryonic stage 11, RNA in situ); (embryonic stage 12, RNA in situ)
- CG1463: (embryonic stage 12, RNA in situ); (embryonic stage 11, RNA in situ)
- CG14721: (embryonic stage 11, RNA in situ); (embryonic stage 12, RNA in situ)
- CG14722: (embryonic stage 11, RNA in situ); (embryonic stage 12, RNA in situ)
- CG14805: (embryonic stage 12, RNA in situ); (embryonic stage 11, RNA in situ)
- CG14881: (embryonic stage 12, RNA in situ); (embryonic stage 11, RNA in situ)
- CG14995: (embryonic stage 12, RNA in situ); (embryonic stage 11, RNA in situ)
- CG15096: (embryonic stage 12, RNA in situ) PMID:18255354; (embryonic stage 13, RNA in situ) PMID:18255354
- CG15098: (embryonic stage 11, RNA in situ); (embryonic stage 12, RNA in situ)
- CG15211: (embryonic stage 12, RNA in situ); (embryonic stage 11, RNA in situ)
- CG15258: (embryonic stage 11, RNA in situ); (embryonic stage 12, RNA in situ)
- CG1529: (embryonic stage 11, RNA in situ); (embryonic stage 12, RNA in situ)
- CG1542: (embryonic stage 12, RNA in situ); (embryonic stage 11, RNA in situ)
- CG15628: (embryonic stage 12, RNA in situ); (embryonic stage 11, RNA in situ)
- CG15717: (embryonic stage 12, RNA in situ); (embryonic stage 11, RNA in situ)
- CG15814: (embryonic stage 11, RNA in situ); (embryonic stage 12, RNA in situ)
- CG1582: (embryonic stage 11, RNA in situ); (embryonic stage 12, RNA in situ)
- CG1598: (embryonic stage 11, RNA in situ); (embryonic stage 12, RNA in situ)
- CG1622: (embryonic stage 11, RNA in situ); (embryonic stage 12, RNA in situ)
- CG1663: (embryonic stage 12, RNA in situ); (embryonic stage 11, RNA in situ)
- CG1671: (embryonic stage 11, RNA in situ); (embryonic stage 12, RNA in situ)
- CG16753: (embryonic stage 11, RNA in situ); (embryonic stage 12, RNA in situ)
- CG16953 (uncharacterized protein): (embryonic stage 11, RNA in situ); (embryonic stage 12, RNA in situ)
- CG17328: (embryonic stage 11, RNA in situ); (embryonic stage 12, RNA in situ)
- CG17593: (embryonic stage 11, RNA in situ); (embryonic stage 12, RNA in situ)
- CG17712: (embryonic stage 11, RNA in situ); (embryonic stage 12, RNA in situ)
- CG17752: (embryonic stage 12, RNA in situ); (embryonic stage 11, RNA in situ)
- CG17776: (embryonic stage 11, RNA in situ); (embryonic stage 12, RNA in situ)
- CG17780: (embryonic stage 11, RNA in situ); (embryonic stage 12, RNA in situ)
- CG17781: (embryonic stage 11, RNA in situ); (embryonic stage 12, RNA in situ)
- CG17834: (embryonic stage 11, RNA in situ); (embryonic stage 12, RNA in situ)
- CG1785: (embryonic stage 11, RNA in situ); (embryonic stage 12, RNA in situ)
- CG18273: (embryonic stage 11, RNA in situ); (embryonic stage 12, RNA in situ)
- CG18549: (embryonic stage 12, RNA in situ); (embryonic stage 11, RNA in situ)
- CG18754: (embryonic stage 11, RNA in situ); (embryonic stage 12, RNA in situ)
- CG1910: (embryonic stage 12, RNA in situ); (embryonic stage 11, RNA in situ)
- CG2003: (embryonic stage 11, RNA in situ); (embryonic stage 12, RNA in situ)
- CG2162: (embryonic stage 11, RNA in situ); (embryonic stage 12, RNA in situ)
- CG2246: (embryonic stage 11, RNA in situ); (embryonic stage 12, RNA in situ)
- CG2493: (embryonic stage 11, RNA in situ); (embryonic stage 12, RNA in situ)
- CG2656: (embryonic stage 12, RNA in situ); (embryonic stage 11, RNA in situ)
- CG2841: (embryonic stage 11, RNA in situ); (embryonic stage 12, RNA in situ)
- CG2875: (embryonic stage 11, RNA in situ); (embryonic stage 12, RNA in situ)
- CG3008: (embryonic stage 11, RNA in situ); (embryonic stage 12, RNA in situ)
- CG30349: (embryonic stage 11, RNA in situ); (embryonic stage 12, RNA in situ)
- CG30460: (embryonic stage 11, RNA in situ); (embryonic stage 12, RNA in situ)
- CG30491: (embryonic stage 11, RNA in situ); (embryonic stage 12, RNA in situ)
- CG31088 (uncharacterized protein): (embryonic stage 11, RNA in situ); (embryonic stage 12, RNA in situ)
- CG31145: (embryonic stage 12, RNA in situ); (embryonic stage 11, RNA in situ)
- CG31221: (embryonic stage 12, RNA in situ); (embryonic stage 11, RNA in situ)
- CG31300: (embryonic stage 12, RNA in situ); (embryonic stage 11, RNA in situ)
- CG31365: (embryonic stage 12, RNA in situ); (embryonic stage 11, RNA in situ)
- CG31368 (uncharacterized protein): (embryonic stage 11, RNA in situ); (embryonic stage 12, RNA in situ)
- CG31381: (embryonic stage 11, RNA in situ); (embryonic stage 12, RNA in situ)
- CG31431: (embryonic stage 11, RNA in situ); (embryonic stage 12, RNA in situ)
- CG31522: (embryonic stage 11, RNA in situ); (embryonic stage 12, RNA in situ)
- CG3156: (embryonic stage 11, RNA in situ); (embryonic stage 12, RNA in situ)
- CG31643: (embryonic stage 11, RNA in situ); (embryonic stage 12, RNA in situ)
- CG31809: (embryonic stage 12, RNA in situ); (embryonic stage 11, RNA in situ)
- CG31810: (embryonic stage 11, RNA in situ); (embryonic stage 12, RNA in situ)
- CG31917: (embryonic stage 12, RNA in situ); (embryonic stage 11, RNA in situ)
- CG31937: (embryonic stage 11, RNA in situ); (embryonic stage 12, RNA in situ)
- CG3198: (embryonic stage 12, RNA in situ); (embryonic stage 11, RNA in situ)
- CG32026: (embryonic stage 12, RNA in situ); (embryonic stage 11, RNA in situ)
- CG32066: (embryonic stage 12, RNA in situ); (embryonic stage 11, RNA in situ)
- CG32176: (embryonic stage 11, RNA in situ); (embryonic stage 12, RNA in situ)
- CG3224: (embryonic stage 12, RNA in situ); (embryonic stage 11, RNA in situ)
- CG32264 (uncharacterized protein): (embryonic stage 11, RNA in situ); (embryonic stage 12, RNA in situ)
- CG32278: (embryonic stage 12, RNA in situ); (embryonic stage 11, RNA in situ)
- CG32344 (uncharacterized protein): (embryonic stage 12, RNA in situ); (embryonic stage 11, RNA in situ)
- CG32369: (embryonic stage 12, RNA in situ); (embryonic stage 11, RNA in situ)
- CG32409: (embryonic stage 12, RNA in situ); (embryonic stage 11, RNA in situ)
- CG32428 (uncharacterized protein): (embryonic stage 12, RNA in situ); (embryonic stage 11, RNA in situ)
- CG32486: (embryonic stage 12, RNA in situ); (embryonic stage 11, RNA in situ)
- CG32500 (uncharacterized protein): (embryonic stage 11, RNA in situ); (embryonic stage 12, RNA in situ)
- CG32625: (embryonic stage 11, RNA in situ); (embryonic stage 12, RNA in situ)
- CG32669: (embryonic stage 11, RNA in situ); (embryonic stage 12, RNA in situ)
- CG32813: (embryonic stage 11, RNA in situ); (embryonic stage 12, RNA in situ)
- CG32857: (embryonic stage 11, RNA in situ); (embryonic stage 12, RNA in situ)
- CG33111: (embryonic stage 11, RNA in situ); (embryonic stage 12, RNA in situ)
- CG33155: (embryonic stage 12, RNA in situ); (embryonic stage 11, RNA in situ)
- CG33158: (embryonic stage 11, RNA in situ); (embryonic stage 12, RNA in situ)
- CG33217 (uncharacterized protein): (embryonic stage 12, RNA in situ); (embryonic stage 11, RNA in situ)
- CG33228: (embryonic stage 12, RNA in situ); (embryonic stage 11, RNA in situ)
- CG33502: (embryonic stage 12, RNA in situ); (embryonic stage 11, RNA in situ)
- CG33672: (embryonic stage 12, RNA in situ); (embryonic stage 11, RNA in situ)
- CG34132: (embryonic stage 11, RNA in situ); (embryonic stage 12, RNA in situ)
- CG34164: (embryonic stage 11, RNA in situ); (embryonic stage 12, RNA in situ)
- CG34179: (embryonic stage 11, RNA in situ); (embryonic stage 12, RNA in situ)
- CG34195: (embryonic stage 11, RNA in situ); (embryonic stage 12, RNA in situ)
- CG3420: (embryonic stage 12, RNA in situ); (embryonic stage 11, RNA in situ)
- CG3434: (embryonic stage 11, RNA in situ); (embryonic stage 12, RNA in situ)
- CG3436: (embryonic stage 11, RNA in situ); (embryonic stage 12, RNA in situ)
- CG3529: (embryonic stage 12, RNA in situ); (embryonic stage 11, RNA in situ)
- CG3587: (embryonic stage 12, RNA in situ); (embryonic stage 11, RNA in situ)
- CG3663: (embryonic stage 12, RNA in situ); (embryonic stage 11, RNA in situ)
- CG3719: (embryonic stage 11, RNA in situ); (embryonic stage 12, RNA in situ)
- CG3732: (embryonic stage 11, RNA in situ); (embryonic stage 12, RNA in situ)
- CG3792: (embryonic stage 11, RNA in situ); (embryonic stage 12, RNA in situ)
- CG3808: (embryonic stage 12, RNA in situ); (embryonic stage 11, RNA in situ)
- CG3847: (embryonic stage 12, RNA in situ); (embryonic stage 11, RNA in situ)
- CG3927: (embryonic stage 12, RNA in situ); (embryonic stage 11, RNA in situ)
- CG3961: (embryonic stage 11, RNA in situ); (embryonic stage 12, RNA in situ)
- CG4022 (uncharacterized protein): (embryonic stage 12, RNA in situ); (embryonic stage 11, RNA in situ)
- CG4036: (embryonic stage 12, RNA in situ); (embryonic stage 11, RNA in situ)
- CG4042: (embryonic stage 12, RNA in situ); (embryonic stage 11, RNA in situ)
- CG4045: (embryonic stage 11, RNA in situ); (embryonic stage 12, RNA in situ)
- CG4069: (embryonic stage 11, RNA in situ); (embryonic stage 12, RNA in situ)
- CG4080: (embryonic stage 12, RNA in situ); (embryonic stage 11, RNA in situ)
- CG4194: (embryonic stage 12, RNA in situ); (embryonic stage 11, RNA in situ)
- CG4199: (embryonic stage 12, RNA in situ); (embryonic stage 11, RNA in situ)
- CG42336 (uncharacterized protein): (embryonic stage 12, RNA in situ); (embryonic stage 11, RNA in situ)
- CG42497: (embryonic stage 11, RNA in situ); (embryonic stage 12, RNA in situ)
- CG42507: (embryonic stage 11, RNA in situ); (embryonic stage 12, RNA in situ)
- CG4281: (embryonic stage 11, RNA in situ); (embryonic stage 12, RNA in situ)
- CG42837: (embryonic stage 11, RNA in situ); (embryonic stage 12, RNA in situ)
- CG43367: (embryonic stage 12, RNA in situ); (embryonic stage 11, RNA in situ)
- CG4338: (embryonic stage 11, RNA in situ); (embryonic stage 12, RNA in situ)
- CG4364 (uncharacterized protein): (embryonic stage 12, RNA in situ); (embryonic stage 11, RNA in situ)
- CG4455: (embryonic stage 12, RNA in situ); (embryonic stage 11, RNA in situ)
- CG44774: (embryonic stage 12, RNA in situ); (embryonic stage 11, RNA in situ)
- CG45075: (embryonic stage 12, RNA in situ); (embryonic stage 11, RNA in situ)
